Organism: Homo sapiens
Source: Probes & Drugs

Targets (6):
- ALDH1A1 (aldehyde dehydrogenase 1 family member A1): biochemical pActivity 5.95
- ESR2 (estrogen receptor 2): biochemical pActivity 4.59
- GAA (alpha glucosidase): biochemical pActivity 5.0
- HPGD (15-hydroxyprostaglandin dehydrogenase): biochemical pActivity 5.9
- IMPA1 (inositol monophosphatase 1): biochemical pActivity 5.0
- KDM4E (lysine demethylase 4E): biochemical pActivity 5.4

Compound: PD230467
